# LINC00272

Organism: Homo sapiens
Source: Enrichr library lncHUB lncRNA Co-Expression
Set type: genes whose expression correlates most with the named gene across public RNA-seq samples
Resource: https://amp.pharm.mssm.edu/lnchub/

Genes (100):
A1CF, AADAC, ABCA6, ABCB11, ABCC2, ABHD1, ACOX2, ADCY10, ADH1B, ADH4, ADH6, AGMO, AKR1C8, ALAD, ALDH1L1, ANGPTL3, AOX1, APCS, APOC4, AQP9, ASGR1, C4BPA, C4BPB, C8A, CCDC152,
CCL16, CFHR2, CFHR5, COQ8A, CPB2, CPN2, CUX2, CYP2C9, CYP2E1, CYP3A4, CYP3A43, CYP8B1, DCXR, EPHX1, F5, FAM8A1, FMO3, FMO4, FMO5, GALR3, GLUL, GOLGA6A, GOLGA6B, GOLGA6D, HGD,
HJV, HLF, HPD, HSD11B1, KCNU1, MAT1A, MBL2, MBNL3, MCEE, MTHFD1, MYRIP, NADK2, NAGS, NUDT6, NUGGC, OSGIN1, PAGE4, PAH, PLG, PPP1R3G, RALGPS2, RGSL1, RHBG, RORC, RTP3,
SAXO1, SEC14L2, SEC16B, SELENOP, SERPINC1, SERPIND1, SLC16A11, SLC17A2, SLC25A42, SLC27A5, SLC2A2, SLC30A10, SLCO1B3, SLCO1B3-SLCO1B7, STPG3, TEDDM1, TERB2, TOR1AIP2, TTPA, UGT1A1, UGT1A3, UGT1A4, UGT1A5, UGT1A8, ZNF648
